Gnathostomata
Homo sapiens, miEAA, MirGeneDB node family precursor

microRNAs (7):
- hsa-mir-191
- hsa-mir-1306
- hsa-mir-139
- hsa-mir-32
- hsa-mir-150
- hsa-mir-425
- hsa-mir-214
